Organism: Caenorhabditis elegans
Source: Gene Ontology annotations
Aspect: biological process
Evidence codes: IEA electronic annotation

Genes annotated directly (2):
- R08D7.7 (putative sugar kinase R08D7.7): involved in, IEA
- sqv-1 (UDP-glucuronate decarboxylase): involved in, IEA

GO term: D-xylose metabolic process
The chemical reactions and pathways involving D-xylose, a naturally occurring plant polysaccharide.
Identifier: GO:0042732
Synonyms: D-xylose metabolism
Parent terms: is a pentose metabolic process
